# inhibin A complex (GO:0043512)

Organism: Homo sapiens
Source: miEAA, GO Annotations indirect mature

microRNAs (52):
hsa-miR-10b-5p, hsa-miR-148b-3p, hsa-miR-214-5p, hsa-miR-218-5p, hsa-miR-223-5p, hsa-miR-26b-5p, hsa-miR-3065-5p, hsa-miR-31-3p, hsa-miR-3121-3p, hsa-miR-3973, hsa-miR-4728-3p, hsa-miR-4789-5p, hsa-miR-495-3p, hsa-miR-548a-5p, hsa-miR-548aa, hsa-miR-548ab, hsa-miR-548ac, hsa-miR-548ad-5p, hsa-miR-548ae-5p, hsa-miR-548ak, hsa-miR-548am-5p, hsa-miR-548ap-3p, hsa-miR-548ap-5p, hsa-miR-548aq-5p, hsa-miR-548ar-5p,
hsa-miR-548as-5p, hsa-miR-548au-5p, hsa-miR-548ay-5p, hsa-miR-548b-5p, hsa-miR-548bb-3p, hsa-miR-548bb-5p, hsa-miR-548c-5p, hsa-miR-548d-3p, hsa-miR-548d-5p, hsa-miR-548h-3p, hsa-miR-548h-5p, hsa-miR-548i, hsa-miR-548j-5p, hsa-miR-548o-5p, hsa-miR-548t-3p, hsa-miR-548w, hsa-miR-548y, hsa-miR-548z, hsa-miR-559, hsa-miR-5688, hsa-miR-574-5p, hsa-miR-6514-3p, hsa-miR-675-3p, hsa-miR-6768-5p, hsa-miR-6811-3p,
hsa-miR-6867-5p, hsa-miR-8075
